Gene list: negative regulation of Ras protein signal transduction (GO:0046580)
Species: Caenorhabditis elegans
Database: WormEnrichr library GO Biological Process 2018
Set type: genes annotated to a Gene Ontology biological process

Genes (14):
- chd-3 (Chromodomain-helicase-DNA-binding protein 3 homolog)
- crml-1 (CARMIL pleckstrin homology domain-containing protein)
- dpl-1 (Transcription factor dpl-1)
- efl-1 (E2F/DP family winged-helix DNA-binding domain-containing protein)
- gap-1 (C2 domain-containing protein;GTPase Activating Protein family;Ras GTPase-activating protein gap-1)
- gap-2 (Ras GTPase-activating protein gap-2)
- gei-4 (BZIP domain-containing protein)
- hda-1 (Histone deacetylase 1)
- hpl-1 (Chromobox protein homolog hpl-1)
- hpl-2 (Chromobox protein homolog hpl-2)
- lin-15B (Protein lin-15B)
- lip-1 (Dual specificity protein phosphatase lip-1)
- sra-13 (Serpentine receptor class alpha-13)
- tap-1 (TGF-beta-activated kinase 1 and MAP3K7-binding protein 1)
